idiopathic juvenile osteoporosis
Xenopus laevis, Alliance of Genome Resources disease annotations

An osteoporosis with no known cause that is characterized by pain in the back and extremities, walking difficulties, multiple fractures, and radiological evidence of osteoporosis.

Identifier: DOID:12559
Synonyms: childhood-onset primary osteoporosis; idiopathic osteoporosis; juvenile osteoporosis; juvenile primary osteoporosis
Parent terms: is a osteoporosis
Evidence codes: IEA electronic annotation

Associated genes (1):
- lrp5.L (LDL receptor related protein 5 L homeolog): implicated via orthology, IEA based on LRP5 (Hsa)
